Organism: Homo sapiens
Source: Enrichr library Rummagene signatures
Set type: gene sets mined from supplementary tables of open-access papers
Resource: https://rummagene.com/

Labelled down (1661):
A2M, A4GALT, AASS, ABCA1, ABCA13, ABCA3, ABCA8, ABCB1, ABCC4, ABCD2, ABCD3, ABHD17C, ABI2, ABLIM1, ABTB2, ACACB, ACAD8, ACAN, ACAT2, ACBD7, ACOT1, ACOT2, ACOX2, ACP6, ACSF2,
ACSS3, ACTR3B, ACVR2B, ADA, ADAM17, ADAMTS10, ADAMTS15, ADAMTS16, ADAMTS2, ADAMTS3, ADAMTS4, ADAMTSL3, ADCY1, ADCY8, ADGRA1, ADGRB3, ADGRL3, ADM, ADNP2, ADORA1, ADORA2A, ADORA2B, ADRA1B, ADRA1D, AEBP1,
AFG3L2, AGO1, AGPAT5, AGT, AGTPBP1, AKAP5, AKAP6, AKR1B1, ALDH1A1, ALDH1A3, ALDH1L1, ALDH6A1, ALK, ALPK3, AMIGO3, AMOT, ANGEL2, ANGPTL1, ANKFN1, ANKRD10, ANKRD34B, ANKRD35, ANKRD45, ANKRD63, ANLN,
ANO1, ANO8, ANP32A, ANP32B, ANP32CP, ANPEP, AP1S3, APC2, APCDD1, APOBEC3B, APOBEC3D, APOBEC3F, APOBEC3G, APOBEC3H, APOE, APOL6, APPL1, AQP5, ARFGEF1, ARG2, ARGLU1, ARHGAP11A, ARHGAP12, ARHGAP20, ARHGAP28,
ARHGAP29, ARHGAP35, ARHGAP36, ARHGAP42, ARHGDIB, ARHGEF16, ARHGEF39, ARHGEF6, ARID2, ARID5B, ARL4C, ARL5B, ARL6IP1, ARNT2, ARPIN, ARRB2, ARRDC3, ARVCF, ARX, ASCL1, ASF1B, ASPM, ASPNAT, ASTN1, ASTN2,
ASXL1, ASXL3, ATAD2, ATAD5, ATCAY, ATOH8, ATP10B, ATP13A4, ATP1A1, ATP1A2, ATP1B1, ATP1B2, ATP5F1C, ATP5IF1, ATP6V0E2, ATP8B1, ATP9A, AUNIP, AURKB, AXIN2, AZIN2, B3GALT1, B3GALT2, B3GLCT, B4GALNT3,
B4GALNT4, B4GALT5, B4GAT1, BAALC, BAMBI, BAP1, BARD1, BATF3, BAZ1B, BBOX1, BBS2, BCCIP, BCHE, BCL2, BCL9, BCO1, BDH2, BDKRB2, BEND5, BEX1, BEX2, BGN, BLM, BLTP1, BMP2,
BMP6, BMP7, BMPR1A, BOC, BORA, BRCA2, BRD3, BRF1, BRINP1, BRIP1, BSCL2, BST1, BTBD2, BUB1, BUB1B, C1QL1, C1R, C2CD5, CA11, CA14, CA2, CA3, CA8, CABLES1, CABP7,
CACNG4, CACNG7, CADM4, CALB1, CALHM5, CAPN5, CASKIN1, CASQ1, CAVIN3, CBL, CBLN4, CBX2, CCAR1, CCDC125, CCDC138, CCDC150, CCDC152, CCDC160, CCDC170, CCDC18, CCDC181, CCDC184, CCDC3, CCDC30, CCDC88C,
CCDC89, CCDC97, CCL2, CCNA2, CCNB1, CCNB2, CCNF, CCNG1, CD24, CD248, CD320, CD38, CD70, CD74, CD93, CDC20, CDC25C, CDC42BPG, CDC42EP4, CDC5L, CDC6, CDCA2, CDCA3, CDCA5, CDCA8,
CDH11, CDH20, CDH5, CDH6, CDH8, CDK1, CDK19, CDK4, CDKN1B, CDKN2C, CDO1, CDS2, CDT1, CEBPD, CELF2, CELSR2, CEMIP, CENATAC, CEND1, CENPC, CENPE, CENPF, CENPH, CENPI, CENPM,
CENPN, CENPU, CENPV, CEP128, CEP135, CEP162, CEP192, CEP250, CEP295, CEP55, CEP68, CEP70, CEP89, CEP95, CERK, CERS1, CERS4, CFB, CFI, CGAS, CGN, CHAF1A, CHAF1B, CHD7, CHDH,
CHI3L1, CHML, CHN1, CHRNA5, CHST10, CHST2, CHST5, CHST6, CHTF18, CIC, CIITA, CIP2A, CIPC, CKAP2L, CKB, CKS2, CLCN4, CLCN6, CLDN11, CLDN23, CLDN6, CLEC11A, CLMN, CLNS1A, CLU,
CNDP2, CNIH2, CNOT6L, CNP, CNPY1, CNPY3, CNRIP1, CNTLN, CNTN2, CNTNAP1, CNTNAP2, CNTNAP3, CNTNAP3B, CNTNAP3C, CNTRL, COL11A1, COL16A1, COL17A1, COL23A1, COL26A1, COL27A1, COL2A1, COL3A1, COL4A6, COL5A3,
COL9A2, COL9A3, COLEC12, COLGALT2, COMMD4, COQ2, COQ8A, CORIN, COX15, CP, CPNE2, CPNE4, CPNE8, CPSF3, CPT1A, CPXM1, CPXM2, CRABP1, CRACD, CRACR2A, CRACR2B, CRB2, CRIP1, CRISPLD1, CRISPLD2,
CRY1, CRYAB, CSDC2, CTCF, CTDSPL2, CTNNAL1, CTNND2, CTSC, CTTNBP2, CTXN1, CXCL14, CXCL5, CXCL6, CXCR4, CXXC4, CYB5R2, CYB5R5, CYP7B1, CYRIA, DAAM1, DAB1, DAB2IP, DACH1, DACT2, DAPK1,
DARS2, DBF4, DBP, DCAF12L1, DCAF12L2, DCC, DCHS1, DCLK1, DCLRE1A, DCSTAMP, DDAH2, DDIAS, DDIT4, DDX39A, DDX46, DENND2A, DENND5B, DEPDC1, DHCR24, DHFR, DHFR2, DHRS13, DHRS3, DHTKD1, DHX40,
DIPK1B, DIPK1C, DKK1, DKK2, DLAT, DLD, DLG3, DLG5, DLK1, DMRTA2, DNA2, DNAAF11, DNAAF5, DNAH9, DNAJC18, DNAJC6, DNAJC9, DNALI1, DNER, DOCK1, DOCK10, DOCK11, DOCK3, DOCK4, DOK5,
DOK6, DPF3, DPY19L1, DPYSL2, DPYSL5, DRAXIN, DRD1, DSCC1, DTL, DTX1, DTX3L, DUSP16, DUSP2, DUSP4, DVL2, DYNC2I2, DZIP3, E2F1, E2F2, EBF1, EBP, ECSCR, ECT2, EEF1A1, EEF1A1P5,
EEF2K, EEIG2, EEPD1, EFNB1, EFNB2, EFNB3, EFR3B, EGFR, EGLN3, EIF4B, ELOVL2, EMC10, EMC9, EMID1, EMILIN2, EMILIN3, EML6, EMP1, EMP2, EMX2, EN2, ENHO, ENKUR, ENO2, ENPEP,
ENTREP2, EPB41L2, EPB41L4A, EPB41L4B, EPC2, EPHA7, EPHB1, EPHB3, EPHB6, EPS8, ERC2, ERCC6L, ERI1, ERI2, ESCO2, ESPL1, ETAA1, ETV5, EVA1C, EXOSC2, EXOSC8, FABP7, FADS1, FADS2, FAIM2,
FAM110B, FAM117B, FAM131B, FAM135B, FAM162B, FAM167A, FAM169A, FAM181B, FAM184B, FAM20C, FAM43A, FAM53B, FAM76B, FAM89A, FAM91A1, FANCA, FANCD2, FANCE, FANCG, FANCI, FAP, FAR2, FASN, FAT2, FAT3,
FAT4, FAXDC2, FBL, FBN2, FBXL14, FBXL19, FBXO10, FBXO5, FDFT1, FEN1, FEZ1, FEZF2, FGD4, FGD5, FGF12, FGF9, FGFBP3, FGFR3, FIBIN, FILIP1, FJX1, FLOT1, FLOT2, FLRT1, FLRT2,
FLT1, FLVCR1, FMN2, FMNL2, FMO4, FNBP1, FOS, FOXF2, FOXG1, FOXO1, FREM2, FRMD4B, FRYL, FSD1, FUT9, FZD2, FZD4, FZD5, FZD7, GABRA3, GABRE, GABRQ, GAL3ST3, GALNT17, GAREM2,
GARRE1, GAS1, GAS2L3, GATM, GBX2, GCHFR, GCNT2, GDF10, GEM, GFAP, GGA2, GIGYF1, GINS1, GINS2, GINS4, GIPC3, GLB1L2, GLDC, GLI3, GLIS1, GLRX5, GLUD1, GLUD2, GLYR1, GMFG,
GNA14, GNAO1, GNG3, GNG4, GNG7, GNPDA1, GPC2, GPC4, GPCPD1, GPM6A, GPM6B, GPR137C, GPR158, GPR161, GPR162, GPRC5A, GPRC5B, GPRIN3, GPSM2, GPX3, GRAMD4, GRIA1, GRID1, GRIK3, GRIN2B,
GRK5, GRM3, GRPR, GSTM1, GSTM5, GSX2, GTF3C4, GTSE1, GUSB, GXYLT2, H1-0, H1-10, H2AX, H2AZ1, H2AZ2, H3-3A, H3-5, HAAO, HAPLN4, HASPIN, HAUS6, HCN1, HDAC1, HDGF, HELLS,
HEPACAM, HEXIM1, HEY2, HEYL, HHIP, HINT2, HIRIP3, HJURP, HKDC1, HLA-DMA, HLA-DMB, HLA-DOA, HLA-DQA1, HLA-DQA2, HLA-DRA, HLA-DRB1, HLA-DRB3, HLA-DRB4, HLA-DRB5, HLF, HMCN1, HMGB1, HMGB2, HMGB3, HMGCS1,
HMGN2, HNMT, HNRNPA0, HNRNPA3, HNRNPF, HNRNPH1, HNRNPK, HNRNPM, HOOK1, HP1BP3, HPDL, HS3ST4, HS6ST1, HS6ST3, HSD11B2, HSD17B14, HSD17B7, HTRA1, HUNK, IBA57, ICE1, ID2, ID3, ID4, IDH1,
IDH2, IER5L, IFI30, IFIT2, IFITM2, IFITM3, IGDCC3, IGF2BP3, IGFBP4, IGFBP6, IGFLR1, IGSF9B, IL13RA2, IL17RB, IL17RD, IL1R1, IL1RAPL1, INPP5J, INSIG1, INSM1, INSYN2A, IPO9, IQGAP2, IQGAP3, IRF2BPL,
IRS2, IRX1, IRX2, ISCA2, ITGA1, ITGA7, ITGA8, ITGA9, ITGB8, ITGBL1, ITK, ITPKB, ITPR2, JAKMIP2, JAM2, JPH2, JRK, KANK1, KAT2B, KAZN, KBTBD7, KCNA1, KCNE3, KCNE4, KCNF1,
KCNJ10, KCNJ2, KCNJ8, KCNMA1, KCNMB1, KCNN1, KCNT2, KCTD12, KCTD20, KCTD3, KDM3B, KDR, KHDRBS1, KHSRP, KIAA1671, KIAA1755, KIAA1958, KIDINS220, KIF11, KIF14, KIF15, KIF18A, KIF1B, KIF20A, KIF20B,
KIF23, KIF24, KIF26A, KIF2C, KIF4A, KIF4B, KIF5C, KIFC1, KLF15, KLF3, KLHDC7A, KLHDC8A, KLHDC8B, KLHL14, KLHL24, KLHL29, KMT2C, KNTC1, KPNA2, KRT81, KSR1, LAMA1, LAMA4, LAMA5, LAMC3,
LANCL2, LAPTM4B, LAPTM5, LCORL, LCTL, LDLRAD3, LGALSL, LGI2, LHCGR, LIG1, LIN7A, LINGO1, LIPE, LIPG, LIX1, LMNB1, LMNB2, LMO1, LMO2, LMTK3, LONRF1, LONRF2, LPAR2, LPAR4, LPCAT1,
LPIN1, LPL, LRAT, LRATD1, LRIG1, LRP1B, LRP2, LRP3, LRP4, LRP5, LRP6, LRRC10B, LRRC32, LRRC3B, LRRC4, LRRC45, LRRC4B, LRRC58, LRRCC1, LRRK1, LRRN1, LRRTM2, LRRTM3, LSAMP, LSM14B,
LTBP1, LTBR, LYPD1, LYVE1, LZTS1, MAB21L1, MAB21L2, MACROH2A2, MAD2L1, MAF, MAFB, MAGEH1, MAGI2, MALT1, MAML3, MAN1C1, MAOB, MAP2, MAP2K6, MAP3K1, MAP3K14, MAP3K21, MAP3K9, MAP6, MAPK4,
MAPK8IP1, MARCKS, MARCKSL1, MASP1, MAST1, MAT2A, MBOAT1, MBTD1, MCCC1, MCCC2, MCM2, MCM3, MCM5, MCM6, MCM7, MCUB, MDFI, MDGA1, MDK, MED12L, MEDAG, MEGF11, MEGF6, MEIS1, MELK,
MERTK, METRN, MEX3A, MFHAS1, MGAM, MGARP, MGMT, MICA, MICB, MIMS2, MIS18A, MIS18BP1, MKI67, MLC1, MLLT6, MMD, MMP15, MMP16, MMP9, MNDA, MNS1, MOB3B, MOXD1, MPDZ, MPHOSPH9,
MPPED2, MREG, MRFAP1, MRFAP1L1, MSH2, MSH6, MSI1, MSL2, MT1X, MT2A, MT3, MTARC1, MTHFD1, MTHFR, MTM1, MTMR10, MTMR4, MTMR7, MTSS1, MTSS2, MTTP, MVB12B, MVD, MXD3, MYBL2,
MYCN, MYO10, MYO1D, MYO3A, MYO5B, MYO5C, MYO6, MYRIP, NAALAD2, NACC2, NALF2, NAMPT, NAP1L1, NAP1L2, NAPRT, NAV1, NBEA, NBEAL2, NCAN, NCAPD2, NCAPD3, NCAPG, NCAPG2, NCAPH, NCKAP5,
NDC80, NDP, NDRG4, NECTIN1, NEIL3, NEK2, NELFCD, NEURL1B, NEXMIF, NFIB, NFIX, NGF, NGFR, NHERF1, NHSL1, NIBAN1, NID2, NINL, NIPSNAP2, NKAIN3, NKD1, NKX6-1, NKX6-2, NLGN1, NLGN2,
NMU, NNAT, NOP53, NOTCH1, NPAS3, NPC2, NPTX1, NPTX2, NPY, NPY2R, NR2E1, NR2F1, NR2F2, NRARP, NREP, NRP2, NRSN1, NRXN3, NSD2, NSUN7, NTN4, NTRK2, NUCKS1, NUCLEOLIN, NUDCD2,
NUDT10, NUDT11, NUDT21, NUP107, NUP133, NUP210, NUP88, NUP93, NWD1, NYAP1, NYNRIN, OAF, OAS3, OBSL1, OCA2, OIP5, OLFM1, OLFM2, OLFML2B, OLFML3, OPLAH, OSR1, OTUD3, OTX1, PADI2,
PAGR1, PAIP2B, PALD1, PALM3, PANK3, PAQR8, PARD6B, PARP1, PARP14, PARP9, PAX6, PAX7, PAXIP1, PBK, PCDH17, PCDH18, PCDHGC3, PCIF1, PCLAF, PCM1, PCNT, PCSK9, PDE3B, PDE4B, PDE7B,
PDGFRA, PDGFRL, PDK3, PDK4, PDPR, PDS5B, PDXP, PDZD2, PDZD4, PDZRN3, PEAK1, PEAR1, PELI1, PELI2, PER3, PEX1, PFAS, PFKFB3, PGAP1, PGD, PGM5, PGPEP1, PGRMC1, PHC1, PHF14,
PHF19, PHF3, PHGDH, PHIP, PHKG1, PHLPP1, PHYHIPL, PI15, PIEZO2, PIF1, PIH1D1, PIK3C2B, PIK3R1, PIPOX, PIRT, PITPNM2, PKDCC, PKN3, PLA2G3, PLA2G5, PLAAT3, PLAC9, PLCD3, PLCE1, PLCG2,
PLEKHA6, PLEKHA7, PLEKHG1, PLEKHG5, PLEKHH3, PLK1, PLPP3, PLSCR1, PLXDC1, PLXNA4, PM20D2, PMP2, PNMA2, PNMA3, PODXL2, POLA1, POLA2, POLD1, POLE, POLQ, POLR2A, POSTN, POU3F3, POU3F4, PPARGC1A,
PPIF, PPL, PPM1H, PPM1L, PPP1CC, PPP1R14A, PPP1R14C, PPP1R1A, PPP1R1C, PREX1, PREX2, PRIM1, PRKAA2, PRKAG2, PRKAR2B, PRKCA, PRKCE, PRKCH, PRKD1, PROB1, PROS1, PROX1, PRPF19, PRPF38A, PRPH,
PRR11, PRR15, PRRT1, PRSS12, PRTG, PRUNE2, PSD, PSIP1, PSMB8, PSMB9, PSPH, PTBP2, PTCD3, PTCHD1, PTGIS, PTGR3, PTN, PTPRG, PTPRJ, PTPRZ1, PTTG1, PTTG2, PTTG3P, PXMP2, PYGB,
PYHIN1, QPRT, RAB13, RAB20, RAB31, RAB33A, RAB39B, RAB3D, RABGAP1, RAD21, RALGAPA2, RANBP1, RAPGEF5, RARA, RASGEF1A, RASIP1, RASSF10, RASSF2, RAVER2, RBM12B, RBM15B, RBM20, RBM4B, RBSN, RCAN2,
RCBTB2, RCOR2, RECQL4, RENBP, RFC2, RFC4, RFWD3, RFX3, RFX7, RGL1, RGS3, RGS7BP, RHOB, RHOBTB3, RHPN1, RHPN2, RHPN2P1, RIMS3, RIN3, RIPK4, RIPOR3, RLBP1, RMI1, RMI2, RNASEH2A,
RND1, RND2, RNF112, RNF141, RNF150, RNF157, RNF168, RNF180, RNF208, RNF43, RNFT2, ROBO3, ROBO4, ROM1, RORB, RPA1, RPE65, RPL13A, RPL7A, RPP25, RPRM, RPS27, RPS6KL1, RRAGD, RRM1,
RSPO2, RTL3, RTL5, RTN1, RTN3, RTTN, S100B, SACK1D, SAFB2, SALL2, SALL3, SALL4, SAMD11, SAMD5, SAPCD2, SART3, SASH1, SAV1, SBK1, SCAF8, SCD, SCG2, SCHIP1, SCLT1, SCUBE1,
SCUBE3, SDK2, SEL1L3, SELE, SELENBP1, SEMA3A, SEMA4D, SEMA4G, SEMA5A, SEMA6A, SEMA6B, SEPTIN3, SEPTIN5, SEPTIN9, SERAC1, SERINC5, SERPINA3, SERPINA5, SERPINB9, SERTM1, SESN3, SET, SETBP1, SETD1A, SETSIP,
SFPQ, SFRP1, SFRP2, SFXN5, SGPL1, SHC3, SHC4, SHCBP1, SHF, SHISA2, SHISA3, SHISA9, SHISAL1, SHPK, SIAH3, SIGLEC15, SIPA1L2, SIX1, SIX2, SKA3, SKIDA1, SLAIN1, SLC10A4, SLC16A12, SLC16A14,
SLC16A7, SLC16A9, SLC18B1, SLC1A3, SLC22A23, SLC24A3, SLC25A18, SLC25A29, SLC25A5, SLC29A2, SLC2A5, SLC35E2A, SLC35E2B, SLC35F1, SLC37A1, SLC38A3, SLC39A1, SLC4A8, SLC5A3, SLCO2A1, SLF2, SLFN11, SLFN13, SLIT1, SLIT2,
SMAD3, SMARCC1, SMARCE1, SMC1A, SMC3, SMC4, SMCHD1, SMDT1, SMO, SNCAIP, SNN, SNRNP200, SNTB1, SNTG1, SNX22, SOCS3, SOCS6, SORBS2, SORBS3, SORL1, SOX1, SOX11, SOX12, SOX13, SOX2,
SOX21, SOX3, SOX4, SOX8, SP4, SPA17, SPAG5, SPATA13, SPATA6, SPC24, SPC25, SPEN, SPIN4, SPON1, SPRY1, SPSB4, SPTLC3, SPTSSA, SQLE, SRD5A1, SREBF2, SRGN, SSRP1, ST13, ST13P4,
ST13P5, ST6GALNAC3, ST8SIA3, ST8SIA5, STAC2, STAG1, STC1, STING1, STK32A, STK33, STMN3, STMN4, STOM, STON2, STOX2, SULT1B1, SULT1C3, SULT1C4, SULT1E1, SUPT16H, SUSD2, SUV39H1, SV2A, SYNDIG1, SYNM,
SYNPO2, SYT10, SYT11, SYT17, TACC3, TAF9B, TBC1D8, TBCD, TBL1XR1, TBX15, TBX2, TCEA3, TCEAL5, TCF3, TCF7L1, TCP11L2, TEAD2, TEK, TENM4, TENT5B, TENT5C, TET1, TFAP2C, TFCP2L1, TFPI,
TFPI2, TGS1, THBD, THEM6, THOC1, THRAP3, THSD7A, TIAM1, TICRR, TIMELESS, TK1, TKTL1, TLE1, TLE4, TLR3, TM7SF2, TMCO4, TMEM132B, TMEM163, TMEM164, TMEM170B, TMEM200C, TMEM221, TMEM229B, TMEM74,
TMEM94, TMEM97, TMPO, TMSB15A, TMTC1, TMTC2, TNFRSF1B, TNS3, TOM1L1, TONSL, TOP2A, TOP2B, TOPBP1, TP53INP2, TPH1, TPR, TPX2, TRABD2B, TRAIP, TRAP1, TRDMT1, TRERF1, TRH, TRIB2, TRIM25,
TRIM47, TRIM59, TRIM62, TRIM66, TRIM67, TRIP13, TROAP, TRPC6, TRPM8, TSHZ1, TSPAN11, TSPAN15, TSPAN33, TSPAN7, TTBK1, TTC28, TTF2, TTLL6, TTYH2, TUBB2B, TUBB4A, TUFM, TUNAR, TVP23A, TWIST1,
TYMS, UBA7, UBE2T, UBXN10, UBXN2B, UHRF1, UNC13A, UNK, USP1, USP13, USP24, USP37, USP51, USP6NL, VAT1L, VGLL3, VRK1, VSIG10, VSNL1, VWF, WASF3, WDR54, WDR82, WDR86, WFDC2,
WFIKKN1, WNK2, WNT2B, WSCD1, WWOX, XKR4, XKR5, XPR1, XRCC2, XRCC5, YPEL1, ZBED3, ZBTB12, ZBTB44, ZBTB7C, ZBTB8B, ZCCHC3, ZDHHC23, ZFHX4, ZFP3, ZFP30, ZFP36L2, ZHX2, ZIC1, ZIC2,
ZIC3, ZIC5, ZIK1, ZKSCAN2, ZKSCAN8, ZMIZ1, ZNF106, ZNF22, ZNF24, ZNF292, ZNF296, ZNF3, ZNF362, ZNF367, ZNF395, ZNF423, ZNF428, ZNF436, ZNF486, ZNF488, ZNF493, ZNF506, ZNF536, ZNF551, ZNF600,
ZNF629, ZNF644, ZNF679, ZNF687, ZNF704, ZNF711, ZNF722, ZNF735, ZNF853, ZNF880, ZRANB3

Gene set: PMC5005348-Table 2.XLSX-significantly Down-Transcript ID
Study: PMC5005348
